# culture condition:-grown cell

Organism: Homo sapiens
Source: Harmonizome dataset TISSUES Text-mining Tissue Protein Expression Evidence Scores
Set type: tissue
Association: protein-tissue associations from automated text-mining of biomedical literature
Measurement: association by text-mining

Genes (39):
- DUSP12 (dual specificity phosphatase 12)
- DUSP8 (dual specificity phosphatase 8)
- FABP9 (fatty acid binding protein 9)
- AGO1 (argonaute RISC component 1)
- DDB1 (damage specific DNA binding protein 1)
- HYLS1 (HYLS1 centriolar and ciliogenesis associated)
- ACSL1 (acyl-CoA synthetase long chain family member 1)
- SLC30A1 (solute carrier family 30 member 1)
- LAX1 (lymphocyte transmembrane adaptor 1)
- CRY1 (cryptochrome circadian regulator 1)
- MGAM (maltase-glucoamylase)
- GLYCTK (glycerate kinase)
- CALCR (calcitonin receptor)
- TUBB1 (tubulin beta 1 class VI)
- LPO (lactoperoxidase)
- TPR (translocated promoter region, nuclear basket protein)
- PRKN (parkin RBR E3 ubiquitin protein ligase)
- GAPDH (glyceraldehyde-3-phosphate dehydrogenase)
- FKBP2 (FKBP prolyl isomerase 2)
- TUBB (tubulin beta class I)
- DECR1 (2,4-dienoyl-CoA reductase 1)
- PPIB (peptidylprolyl isomerase B)
- ADH5 (alcohol dehydrogenase 5 (class III), chi polypeptide)
- ASNS (asparagine synthetase (glutamine-hydrolyzing))
- RNASEH2A (ribonuclease H2 subunit A)
- NPTXR (neuronal pentraxin receptor)
- PCK2 (phosphoenolpyruvate carboxykinase 2, mitochondrial)
- PCK1 (phosphoenolpyruvate carboxykinase 1)
- CDSN (corneodesmosin)
- PPIA (peptidylprolyl isomerase A)
- TXN (thioredoxin)
- MDH2 (malate dehydrogenase 2)
- MDH1 (malate dehydrogenase 1)
- ALK (ALK receptor tyrosine kinase)
- GUSB (glucuronidase beta)
- TOP1 (DNA topoisomerase I)
- GLUL (glutamate-ammonia ligase)
- DNAH8 (dynein axonemal heavy chain 8)
- NR3C1 (nuclear receptor subfamily 3 group C member 1)
